Transcription factor: ZNF548 (zinc finger protein 548)
Species: Homo sapiens
Database: TransmiR v3, ChIP-seq

Level 1: binding at a predicted promoter (22):
- hsa-mir-4520-2
- hsa-mir-6080
- hsa-mir-4287
- hsa-mir-8089
- hsa-mir-4793
- hsa-mir-1914
- hsa-mir-2467
- hsa-mir-1302-10
- hsa-mir-6796
- hsa-mir-647
- hsa-mir-3648-2
- hsa-mir-4485
- hsa-mir-6859-2
- hsa-mir-196a-1
- hsa-mir-340
- hsa-mir-12136
- hsa-mir-1302-3
- hsa-mir-4440
- hsa-mir-7-3
- hsa-mir-4441
- hsa-mir-6835
- hsa-mir-10396a

Level 2: binding at a promoter supported by high-throughput data (10):
- hsa-mir-5001
- hsa-mir-6512
- hsa-mir-1253
- hsa-mir-6866
- hsa-mir-4315-2
- hsa-mir-6840
- hsa-mir-3680-1
- hsa-mir-5000
- hsa-mir-1292
- hsa-mir-6859-3
